Kinase: CDK19 (cyclin dependent kinase 19)
Species: Homo sapiens
Database: KEA3, The Kinase Library library
Content: substrates predicted from peptide-array kinase motifs

Predicted substrates (677):
TRIM29, IRS2, UBE2A, TMC8, SART1, ENTR1, NFIX, CACNA1H, TRAPPC12, POM121, GORASP1, TCF3, MAST3, TMIGD2, PML, SEMA4F, AKIRIN1, TTN, ATRX, TSC1, CAPN15, ATN1, TP53BP1, RETREG1, SLBP,
ZNF768, WIPF3, CREB3L2, AKT1S1, ARHGEF40, USP20, GRIP2, NUP188, AKAP13, SOS1, MTHFSD, HSPA12B, FOXK1, MPP2, MAP3K11, ZSWIM8, KLRG2, HDLBP, ANKZF1, FGD2, PLD2, TELO2, MLLT6, TNS2, BCLAF1,
DNAJC30, NUP35, PIEZO1, DAXX, RUSC2, GPATCH2L, YAP1, SPHK2, ARHGEF1, PACSIN3, SYDE1, REST, PARVB, PPM1H, ATAD2, FGD1, BICRA, PPP1R37, GLIS2, ARID5A, FOSL2, DMD, SAPCD2, SNTA1, TTC31,
PRAG1, GSTA1, PARD3, DOK2, PRKAG2, TWIST1, WNK3, CHAF1A, CRACD, PHACTR4, BIVM-ERCC5, HSH2D, NR4A1, COL12A1, DNM3, RING1, SPECC1L, FOXL2, WTAP, MED13, FBXO46, EFNB2, TRIP6, RUNX3, KLF11,
PNRC2, KMT2B, PPP6R1, ACACA, PLEKHN1, LARP1, LYL1, CHD4, DRD4, NDUFB9, MPP1, LIMD1, NKD1, ARHGEF17, RAPGEF6, TNK2, MYCBP2, RAPH1, INPPL1, NEDD4L, ZNF446, RELL1, MAPT, TAF4, PLEKHG2,
CNTLN, DGKZ, RPS6KA4, TAOK2, GSTA2, RRAS2, DNLZ, EZHIP, CEP85, SCRIB, CTNNAL1, SLC4A2, SCARF2, SRCIN1, GAS2L1, PPP4R3A, KIF21B, NKD2, TRIM11, LARP6, LEMD2, TASOR, ROBO4, SH3D19, ZNF579,
STK32C, CDC42EP1, PABIR2, RNF214, SZT2, TMEM94, ANKLE2, CARMIL2, ALPK3, SOX18, GPHN, SEMA3F, CCDC9, WASF2, PIP4P1, ATXN2, ATXN2L, TRAF3IP2, TBC1D17, KANK1, RARG, CCDC88B, CHD7, FZD6, GBF1,
LMNB2, EFHC2, TBC1D22A, CCDC137, ZXDA, FOXQ1, EFNB1, MAST2, NPDC1, NCF1, SOX15, TMEM108, PHF8, PDLIM2, PRAM1, MAP7D3, INCENP, MBD1, FOXO3, NACA, SNX15, USP31, AGAP3, USP6NL, DIDO1,
AFF2, ZFHX3, ZNF385A, ARHGAP9, LEF1, TAL2, BCL2L12, NCKAP5L, TEP1, RALGPS2, CCDC74A, TANC2, MAP3K21, MARCKS, ITPKA, AHRR, AEBP2, SYN1, ZNF219, PSD4, PCNX3, GATA6, SEMA4C, HJURP, LRP2,
MTSS2, NR1D1, INPP5J, CCDC86, SNAPC4, YIF1B, PLEKHA4, HTRA2, USP43, FMN2, MSL1, ZNF687, CDHR5, COPB2, SUPT5H, EPS8L2, PERM1, PPFIA1, C2CD3, PLEKHG5, TSC2, RAVER1, KRABD3, KLF2, KLF5,
TRIP10, BAZ2A, HAUS5, DLG5, FAM110A, UBE3B, ATG2A, TLCD2, CNOT12, CHD3, COL1A1, TIGD5, ZXDB, UBE4B, CASKIN2, ISL2, MARK1, CBARP, DYNC1LI1, PRRC2A, ESYT3, NHERF4, RABEPK, DCHS1, DUSP8,
RGL3, ARHGAP22, CBR3, GGCT, LZTS2, MED15, BIN2, SCAP, ZNF608, BCL11A, GPSM3, MED14, TTC9, ADRB1, TSC22D4, TBC1D9B, SELENON, SAC3D1, PPFIA3, KLHDC4, NTAQ1, KCTD1, SAMD1, KCTD2, KIFC3,
ADCY6, MACF1, AKIRIN2, ACBD3, SREBF1, TANC1, EPB41L1, INTS5, KANK3, CDC42BPB, BEST3, CDKL5, SPPL2B, RBBP8, DYNC1LI2, PPP1R13L, FAM114A1, MYO18B, KLHL9, VPS13D, KMT2D, GLI4, CDC42BPA, NAA80, CHAMP1,
TPRN, GFI1, EPPK1, NCOR2, RFLNB, MSANTD2, AFDN, PDZD2, IRS1, HSF4, ARHGEF18, DMWD, BICC1, ERBB2, ATF2, NHSL3, ARHGEF5, MTX1, TNRC18, MPRIP, RAD9A, CARMIL1, ACD, VASH1, PTPN23,
KIAA1217, TBX2, SLC2A6, DLX6, TFPT, PALLD, ZMYND8, KCTD8, DOCK8, ZC3H18, CAPN3, LILRB1, DCAF5, MYO19, COL9A2, RASGRP1, SACK1H, NFIC, KCTD14, BAHD1, NR4A2, GLE1, ZNF668, ARHGEF26, FAM110D,
KDM6B, ZFHX2, WIZ, ANKRD11, GGA3, POLR2A, BTBD10, ENOX2, ZC3HC1, USP11, HDAC4, KLF16, TMEM209, BRD2, NRG1, SIRT6, EFS, ESCO1, ATXN1, RSRP1, SH3PXD2B, CDK13, WASL, NUMA1, SYT13,
CAMSAP3, EMILIN1, CDT1, UBE2B, NAB2, RRP1, SHROOM2, CCDC61, PIK3R2, LSR, NKX2-4, ZNF48, MT-ATP8, ZNF444, HAUS6, N4BP3, SLC12A9, UBN1, ARID1A, LRP5, CDC37L1, DCAF10, SETD1A, ZNF628, TMEM245,
CCSAP, FBF1, ARHGAP42, TGFB1I1, ARRDC1, AUP1, RANBP10, RFLNA, PRR36, PLCL2, FKBP15, GRB10, ITPKB, TUFT1, CC2D1A, PHC1, RBBP8NL, DENND4A, CNOT2, BCL2L11, ZMYM3, SMC4, DOCK5, ANKRD34A, IL17RC,
ETV6, RNF216, LIN37, NCOR1, RBL2, UBR5, PROB1, FBXO42, CPEB4, ZFPM1, HUWE1, SGK1, NECAB2, BBC3, USP42, CRYBG3, MON1B, PHLDA2, FAM117A, GIGYF1, RIN1, LIG3, TMEM131, TDRD7, CCDC74B,
TNS1, ERCC5, ZNF512B, KIAA0753, FHOD1, AKAP11, CPNE5, SRP72, RENBP, LARP4, PLAGL2, CTTN, FHIP1B, NFATC4, BRSK1, MCRS1, MSL2, TBC1D1, TEAD3, SRRM2, PHF1, GSTA3, BCOR, TUSC1, SP110,
DAPK1, CCDC66, MBD6, PHLDB1, ELK3, IRAK1, MTCL1, ZNF576, PEX14, CIC, ARID3A, IFI16, LRFN4, PI4K2A, GIGYF2, TNIP1, EPS8L3, HSF1, SMAD3, MICAL3, SMTN, FAM53B, SAMD14, AGGF1, EPOP,
SREBF2, CADPS, FOXE1, STAC2, SNAPIN, SASH1, CNKSR1, ZNF462, LRP6, FANCG, CROCC, MAML1, HEXIM2, NFRKB, NSD1, GLCCI1, ARHGAP30, TMTC1, RBMS2, INO80B, RANBP9, DENND2B, MICALL2, CABYR, IL4R,
PPP1R3D, COL14A1, RILP, PER1, SIK3, RBL1, XPO6, ASAP1, PPP1R3F, BLTP3B, GJA1, ENDOV, MARVELD2, CDC42EP4, WDFY4, MAP7D1, SHANK3, L3MBTL3, ZFPL1, PIP4K2B, GPR68, UBQLN4, MMACHC, PROSER3, SACK1A,
AGAP2, PWWP3A, INSIG1, HAPSTR1, BAG3, FOXN3, TXNRD3, ZMYM2, PKMYT1, HMX2, ZEB1, SPECC1, FOXD2, USP36, YRDC, TBC1D10B, KLF3, CEP192, SIPA1L1, MUC12, ANKS6, ARHGAP39, RARA, AMPH, NEK9,
PLPP6, UBAP2L, PPFIA4, LAT, SNW1, USP21, DENND4B, ANAPC1, SPEG, ARHGAP4, PRR11, DYRK2, TONSL, SACK1E, ANKRD17, KMT2A, CEP170B, FOXK2, DCAF12, MAP2K4, RERE, SIPA1L3, TJP1, SIN3A, PDE4B,
MYRF, FCHSD2, SOWAHB, NOTCH3, SNAI1, PPP2R3A, SHARPIN, SGPP1, KANSL3, SNX20, YIPF1, MAP1A, KIAA1755, MIDN, PTGR2, TSSC4, DTX1, CRYBG1, TEDC2, KIAA0930, VPS37D, LRRFIP1, PPP1R18, DNMBP, SNTB2,
ACVR2A, OTUD1, ERF, MAP3K12, TGIF1, REPIN1, BCL9L, PRRT4, GAREM2, DDX51, HASPIN, PDE3B, GATAD2A, AGAP1, TAF3, PHF2, GAB2, CEP89, MAP2, HCN2, SRCAP, DGKQ, SYNPO2L, PLEKHA6, TACC2,
CRTC2, MAST4
